Organism: Homo sapiens
Source: DISEASES (Jensen lab), knowledge channel; confidence from 1 to 5

Genes annotated directly: confidence 5, MedlinePlus | confidence 4, UniProtKB-KW (8):
ACTA2, FBN1, MYH11, MYLK, PRKG1, SMAD3, TGFBR1, TGFBR2

Genes annotated directly: confidence 4, UniProtKB-KW (8):
- IPO8 (importin 8)
- BGN (biglycan)
- MFAP5 (microfibril associated protein 5)
- TGFB2 (transforming growth factor beta 2)
- THSD4 (thrombospondin type 1 domain containing 4)
- LOX (lysyl oxidase)
- FOXE3 (forkhead box E3)
- COL3A1 (collagen type III alpha 1 chain)

Term: ICD10:I718
